# small cell lung cancer cell

Organism: Homo sapiens
Source: Harmonizome dataset TISSUES Text-mining Tissue Protein Expression Evidence Scores
Set type: tissue
Association: protein-tissue associations from automated text-mining of biomedical literature
Measurement: association by text-mining

A cell of a common, highly malignant form of bronchogenic carcinoma in the wall of a major bronchus, occurring mainly in middle-aged individuals with a history of tobacco smoking; it is radiosensitive and has small oval undifferentiated cells that are intensely hematoxyphilic. Metastasis to the hilum and to mediastinal lymph nodes is common. (BRENDA Tissue and Enzyme Source Ontology, BTO_0000189)

Genes (430):
GRP MYCL TRPC7 ENO2 SEZ6L FBXO4 MYC TOP1 GRPR ASCL1 NMBR NMB POU3F2 RIC1 INSM1 KCNH4 NPS NTS ABCC3 TP53 MET SRRM4 TAF5L AKT1 PRR20C
PRR20E ABCB1 CHGA EGFR TAC1 PRR20A HRAS ABHD14A TRAF3 CASP3 TCF20 DDC BCL2L1 JUN IFITM1 PXN CASP8 PCDHA1 SLCO5A1 PPIE NCAM1 ELAVL2 KCNH7 RTN1 ARHGAP10
SYP KNG1 POMC TAF11 SKP2 MAD1L1 RB1 SST HTATIP2 B3GAT1 PCSK9 RCVRN GLRA1 GLRB BAX BCL2 SKP1 CHRNA4 RMI1 IFT122 IGF1 MST1 GAST MYO18B RPS6KB2
MIRLET7A3 CCK MAPK9 SEMG2 ELOA GEMIN4 AKR1B1 ELAVL4 PIK3CA EPB41L3 BRS3 MYCN SRSF1 ABCC1 HDAC9 GIMAP4 CCKBR PLAU RFX2 UPRT BCL2L11 CXCL12 CALCA GFPT1 GAL
ABCG2 CDKN1B PIK3C2B NEUROD1 CD24 FN1 POU4F3 SSTR2 EHD3 CD9 RET BIRC5 GLRA3 NR3C1 POU3F1 GLCE NKX2-1 SLC44A1 ZHX2 PARP1 LZTS1 FBXO5 IGF1R USP4 CDKN1A
AJUBA ASTN1 LRP1B FOS MAP3K20 MPP3 DAPK2 RASSF2 ATP2C1 TNFSF10 CHRNB4 H2AX PTER CACNA1D CADM1 FBXW2 VIP ANXA5 SRC SLC6A14 MTOR SOX21 NPPA RRAD PRIMA1
TYMS SOX1 ABCC11 CDK4 SAT1 IGFBP2 CCDC27 CDKN2A PLAUR CD22 SPON2 THRB ASPN GCSH BTRC TRPC5 DMBX1 CARD8 DLAT ZNF35 CREB3L4 REST CDK2 CIDEB CRKL
FKBP7 FKBP9 EZH2 MLH3 KCNH6 MIRLET7D ITGB5 ERC1 ANXA11 HPCAL4 ANKH FKBP6 FKBP3 DIABLO INTU KRAS BCL2L2 GPAT3 FGF2 ERBB2 GAGE1 AVP HSP90AA1 MIR17 TGFB1
CHRNA3 GNLY MCRIP2 IGFBP6 ITGA9 SSTR5 CILK1 TOP3A CKB TYRO3 EPHB6 CHRNA5 ODC1 CD44 MXI1 STAT3 NOTCH1 ZNF423 RARB CPA1 NQO1 CLEC11A MMP2 POU3F3 SSTR1
IL3 FKBP10 MAPK8 VEGFA SPON1 TECR MBD4 RASA1 ACKR5 MKKS SELP MIR100 ST8SIA4 ABCE1 MIRLET7C MIR19A CASP5 PTPRG RNASEH2A BNIP3L CD1E HGF CD109 CKAP5 CASP2
MAPK10 GAGE12I CASP9 SEBOX LAMB3 TF CALCB PTHLH NLE1 PLCL1 MYDGF DES PTEN HES1 FKBP2 AASDHPPT RTN4 DUS2 TOP2B ABCC4 MRGPRX2 TUBG2 GPX6 GPX8 TXNL1
FOXP1 DYNLRB1 SIGLEC10 GPX7 U2AF2 GGT6 GGTLC1 TUBG1 GGT5 GGT7 POLD3 GJA1 PAX5 KLF5 SLC36A1 FUT5 IGF2 SLC4A2 TOP2A OCA2 TMPRSS2 CBS FUT6 HPGDS PRDX5
DCK XCR1 ANKK1 ENO1 RNASE3 TUSC1 TCTA STYK1 GORASP1 CXCL8 MRPS7 RBM6 OPRM1 BMX SHISA2 SOCS2 GPBAR1 HOXA5 SLC7A5 INSR NBPF10 CXCR1 IFNA1 HCK CXCL5
GALR2 HOXA1 ITGA3 KLK8 LGALS7 LCMT1 SNRNP70 MTMR11 GAB2 CDR2L GSR GHSR HMOX2 TUBA1A TRADD DPYD KRT4 GPX2 FUT3 PCBP4 JUND PAX2 SLC18A3 IGHV3-30 MAPKAPK3
CORT PDGFRB TFRC RBM5 YWHAE MIR98 MIR197 CTDSPL AR SELE CHAT PBRM1 TAP2 GHRL FLT3 LCK ABCA2 IL15 SEMA4A MIR93 ANXA2 HOPX KDR ITGA4 HEYL
GSTA1 RPS6KB1 COX8A PRKD1 HEY1 ABCF1 BMP8B GSTP1 ING1 MCL1 KAT2B STAT2 PNMA1 UMPS MANF ZNF16 SLC10A2 GPX3 GSTA3 GSTA4 GSTA2 GSTM3 CHD7 AMER1 HNMT
ETV4 GSS PROX1 DNTT TIMELESS SPHK1 TMSB10 FUT4 ERCC1 RELB DNASE1 CBL MTA1 DHRS9 RNASE1 FADD HNRNPA2B1 TSPO FES SMARCB1 MX2 LMAN1 FPGS GNAQ WWOX
PCSK7 KRT19 TNF TAT RPSA
